# gastrointestinal stromal tumor

Organism: Homo sapiens
Source: Harmonizome dataset DISEASES Text-mining Gene-Disease Association Evidence Scores
Set type: disease
Association: gene-disease associations from automated text-mining of biomedical literature
Measurement: association by text-mining

OMIM mapping confirmed by DO. [SN]. (Human Disease Ontology, DOID_9253)

Genes (213):
PDGFRA, KIT, ANO1, CD34, KCTD12, SDHB, NF1, SDHA, SMUG1, SDHC, SDHD, ETV1, CALD1, PEX11B, DDX39A, PDGFRB, IGF1R, ENO2, RET, ZNF250, TYRO3, ZNF91, MTOR, TMEM204, ADGRD1,
STAM2, TP53, AKT1, ZNF43, CDKN2A, RBPMS2, SYP, PRUNE2, ABL1, FLT3, IKZF3, MDM2, ZNF569, ZNF763, ZNF629, ZNF501, KITLG, ZNF44, CA11, BCL6B, KCTD10, COL22A1, MLANA, MAPK8IP2, TP63,
HSP90AA1, VEGFA, ZNF436, RAD54L2, FSCN3, TLE1, ZNF189, FSCN2, IGF2, APOLD1, ANXA8L1, NRAS, NF2, CLEC11A, ALK, PCNA, MIR221, KIRREL3, HRAS, ST7L, KRAS, FSCN1, ZKSCAN7, SDHAF1, LIN52,
PTEN, RASD2, RGPD1, CTAG1A, CTAG1B, ARHGEF2, CD68, EGFR, NCAM1, PPM1A, DACT1, ALLC, CCND1, ZFP64, HBA2, ERBB2, GEN1, PEBP1, PDE2A, GLI1, MFAP4, CDK4, GAN, CD44, HBA1,
KCNRG, OBSCN, ANO6, FER, SKP2, RGS16, GPC6, CSF1R, LOC102724852, MAGEA4, KDR, CHFR, MAGEC1, KCNA6, AURKA, RAB27B, SDHAF2, CAVIN2, ZNF222, CHGA, SRC, MYOG, PDGFB, LIG1, NEFL,
MAN2C1, AXL, PRKCE, PROM1, PRKCQ, LHX2, PGLS, RTN1, SIVA1, CDH1, GJA1, CCDC6, DYRK2, ANXA8, CARD17P, EML4, TRIM63, FRK, CETN2, BCL6, L1CAM, DAAM1, CYP3A4, PPP2R2A, ABCC1,
HSF2, MAGEA1, COL8A1, MYH11, DIAPH1, CDKN1B, CDH2, POLR2A, KIRREL1, DLGAP5, SS18, STAT3, FLT1, CD9, FZD8, ITPR2, CTHRC1, APPL1, STAT1, MIR222, SPRY4, IGF1, PACRG, CLDN2, CCNB1,
SEMA5A, ST3GAL1, CLDN1, GRAP2, BRS3, NCBP1, NELL1, S100P, ALB, PDE3A, MEN1, LIG4, VIM, PPP2R1A, PKM, PITPNM1, RASSF2, AMT, AMY1C, AMY1B, AMY1A, PAPSS1, SST, NAB2, SLC43A2,
BPIFA1, CASP3, PARP2, GIPC1, ZNF135, MIB1, RANBP2, SLC16A7, SLC2A1, SHD, PRKAR2B, SH3GL1, PRMT5
